microRNA set: AC142528.1
Species: Homo sapiens
Database: miEAA, NPInter mature

microRNAs (1):
- hsa-miR-106a-3p
